Organism: Drosophila melanogaster
Source: FlyEnrichr library GO Biological Process GeneRIF Predicted zscore
Set type: genes predicted for the term from their co-expression with genes already linked to it

Genes (18):
SAK, Dd, kuz, Ced-12, su(f), Pabp2, Traf4, p115, Ppt1, ppk28, Notum, CycY, aop, ena, Akap200, spi, Vang, Git

Gene list: embryonic hemopoiesis (GO:0035162)
